Organism: Macaca mulatta
Source: Gene Ontology annotations
Aspect: biological process
Evidence codes: IBA biological aspect of ancestor; IEA electronic annotation

Genes annotated directly (1):
- DHPS (deoxyhypusine synthase): involved in, IBA; IEA

Further genes annotated to more specific terms (4):
A0A1D5QW44 AMD1 MTG1 SRM

GO term: spermidine metabolic process
The chemical reactions and pathways involving spermidine, N-(3-aminopropyl)-1,4-diaminobutane.
Identifier: GO:0008216
Synonyms: spermidine metabolism
Parent terms: is a polyamine metabolic process
Child terms with annotated genes: spermidine biosynthetic process (3); spermidine catabolic process (1)
